GO term: laminin-511 trimer
Species: Xenopus laevis
Database: Gene Ontology annotations
Description: A laminin complex composed of alpha5, beta1 and gamma1 polypeptide chains.
Identifier: GO:0043259
Synonyms: laminin-10 complex; laminin-511 complex
Parent terms: is a laminin trimer
Aspect: cellular component
Evidence codes: IEA electronic annotation

Genes annotated directly (3):
- lama5.L (laminin subunit alpha 5 L homeolog): part of, IEA
- XB5969698.L (provisional ortholog of laminin subunit beta 4 L homeolog): part of, IEA
- lamb4.L (laminin subunit beta 4 L homeolog): part of, IEA
